Organism: Homo sapiens
Source: Harmonizome dataset DrugBank Drug Targets
Set type: drug
Association: protein-drug associations by manual literature curation
Measurement: association by literature curation

Genes (8):
ADRA1A, ADRA1B, DRD2, HTR2A, ADRA1D, HTR2C, HTR6, KCNH2

Gene list: Sertindole
Link: http://www.drugbank.ca/drugs/DB06144
